# heme metabolic process (GO:0042168)

Organism: Danio rerio
Source: FishEnrichr library GO Biological Process GeneRIF
Set type: genes linked to the term through PubMed papers that mention both

Genes (9):
abcb10, blvra, blvrb, cat, hmox1a, keap1a, nfe2l2a, sod1, xgb
